tumorigenic
Homo sapiens, Harmonizome dataset GeneRIF Biological Term Annotations

Set type: biological term
Association: gene-biological term associations from literature-supported statements describing functions of genes
Measurement: association by literature curation

Genes (215):
PRKN ABCG2 EGFR SMAD4 SLIT2 CRIPTO JUN ITGAV CAPG KCNA3 ITGB5 ELAVL1 RELA TGFBI CREBBP TGFA VEGFA IDH1 PIWIL1 ESRRA SRPK1 HSPA5 AICDA RPSA TNFSF10
PIM1 FLT1 UBIAD1 GNAQ REST PDZK1IP1 AHR SMO HSD11B2 LGALS1 MMP9 WTAP SPARC CTNNA1 VIM PRAME H19 ALDH1A1 ID1 HMOX1 ANXA2 ASCL1 PPARG SMAD3 ITGB1
CRTC2 VHL YBX1 MST1R TIMP3 PMEPA1 PIK3R1 MAPK8 CLDN6 CDX2 NEK2 FANCL IGF1 AHSG GRB7 PDGFRB ADM PIP5K1C ERBB2 E2F4 TP53 WNT5A PTGES CTNNB1 ERAS
RND3 ETS1 ADAM17 FLI1 UCP2 HMGA1 WNT1 NOB1 OGFR PIK3CA PTHLH GLI1 PREX2 SOX2 PDGFRA PDSS2 MIR145 TWIST1 MMP7 MAP3K5 MIRLET7A1 PHB1 EXOC2 MMP1 PSCA
HAPLN1 CD9 BCDIN3D MIR34A TCL1A ISG15 EZR IGF2R PADI4 CYLD CLDN7 HMGN1 PTN MAPK1 ATF3 AR IGF2BP3 MRE11 ATP5IF1 TGFB1 AKT1 BMI1 CTNNAL1 PAK1 GPR39
PRKCB PTGS2 PIK3CG CADM3 ZFP42 KLK11 SNAI2 MIR21 MED1 STAT5A CHRNB4 PLD1 PTH1R NFKB1 IL6ST MCM3 AREG MUC1 EPAS1 CCKBR AGO2 INPP4B PTEN PROM1 PRKCA
CGA TLR4 ATR MIF SOX9 PTGER4 DAB2 KCND1 XCR1 PDGFB TNFRSF8 USP18 CADM4 SNAI1 KLF4 BCL2 DAXX MMP2 STAT3 MIR340 AIMP2 FASLG TSPYL2 EWSR1 HIF1A
MMP14 IL17RD NOTCH2 BLM CD44 MIR382 PALLD SMURF1 ROBO1 ADIPOQ SOCS1 PLAG1 HBEGF STK17B SEL1L RAD51 SELENBP1 EXOC8 CXCR4 IGF1R POU4F1 PAX8 ALK BRAF RB1
CLDN9 MTOR TXNDC5 MET TFF2 CLU ADGRG1 NTSR1 IGF2BP1 KIT BRCA1 MAPK3 PELP1 CTBP2 MYC
